# Melevodopa

Organism: Homo sapiens
Source: DSigDB
Evidence: ChEMBL activity

Targets (1):
- HSD17B10 (hydroxysteroid 17-beta dehydrogenase 10): Potency 63.1 nM
